# histone deacetylase activity, NAD-dependent

Organism: Mus musculus
Source: Gene Ontology annotations
Aspect: molecular function
Evidence codes: IBA biological aspect of ancestor; IDA direct assay; IEA electronic annotation; ISO sequence orthology; ISS sequence or structural similarity

Catalysis of the reaction: N(6)-acetyl-L-lysyl-[histone] + NAD+ + H2O = L-lysyl-[protein] + 2''-O-acetyl-ADP-D-ribose + nicotinamide. This reaction transfers an acetyl group from a histone to NAD, producing nicotinamide.

Genes annotated directly (5):
- Sirt1 (sirtuin 1): enables, IDA PMID:10693811; ISO; IEA; ISO PMID:16959573
- Sirt2 (sirtuin 2): enables, IEA; ISS; IBA; ISO
- Sirt3 (sirtuin 3): enables, IEA; IBA
- Sirt5 (sirtuin 5): enables, IBA
- Sirt6 (sirtuin 6): enables, ISS; IEA; ISO

Further genes annotated to more specific terms (1):
Sirt7

Identifier: GO:0017136
Synonyms: NAD-dependent histone deacetylase activity; NAD-dependent histone lysine deacetylase activity
Parent terms: is a histone deacetylase activity; is a NAD-dependent protein lysine deacetylase activity
Child terms with annotated genes: histone H3K14 deacetylase activity, NAD-dependent (2); histone H3K9 deacetylase activity, NAD-dependent (2); histone H4K16 deacetylase activity, NAD-dependent (2); histone H3K18 deacetylase activity, NAD-dependent (2); histone H3K56 deacetylase activity, NAD-dependent (1)
